Organism: Canis lupus familiaris
Source: Gene Ontology annotations
Aspect: molecular function
Evidence codes: IEA electronic annotation

Genes annotated directly: enables, IEA (4):
KMT2A, SMYD2, SMYD1, SMYD3

GO term: histone H3K4 trimethyltransferase activity
Catalysis of the reaction: L-lysyl4-[histone H3] + 3 S-adenosyl-L-methionine = 2 H+ + N6,N6-trimethyl-L-lysyl4-[histone H3] + 3 S-adenosyl-L-homocysteine. This reaction is the successive addition of three methyl groups to the unmethylated lysine residue at position 4 of histone H3, producing histone H3K4me3.
Identifier: GO:0140999
Synonyms: histone H3K4 trimethylase activity; histone lysine N-trimethyltransferase activity (H3-K4 specific)
Parent terms: is a histone H3K4 methyltransferase activity
